GO term: plasma membrane to endosome transport
Species: Nakaseomyces glabratus CBS 138
Database: Gene Ontology annotations
Description: Transport of a vesicle from the plasma membrane to the endosome.
Identifier: GO:0048227
Parent terms: is a vesicle-mediated transport
Aspect: biological process
Evidence codes: IDA direct assay

Genes annotated directly (2):
- RSP5 (NEDD4 family E3 ubiquitin-protein ligase): acts upstream of or within, IDA PMID:37490387
- VPS34 (phosphatidylinositol 3-kinase VPS34): acts upstream of or within, IDA PMID:37490387
